Organism: Drosophila melanogaster
Source: TFLink, small- and large-scale evidence

Targets (71):
- Ac3 (Adenylate cyclase 3)
- ACAT
- AP-1sigma (Adaptor Protein complex 1, sigma subunit)
- AP-1sigma-RA
- ATPsynbeta (ATP synthase, beta subunit)
- bbx (bobby sox)
- beat-IIIc (beaten path IIIc)
- bves (bves)
- CaMKI (Calcium/calmodulin-dependent protein kinase I)
- Golgin97 (Golgin 97)
- CG11076 (uncharacterized protein)
- CG11151 (uncharacterized protein)
- CG13287 (uncharacterized protein)
- CG13287-RA
- CG14968 (uncharacterized protein)
- CG15601 (uncharacterized protein)
- CG1635 (uncharacterized protein)
- CG17121 (uncharacterized protein)
- CG31141 (uncharacterized protein)
- CG31999 (uncharacterized protein)
- CG32176 (uncharacterized protein)
- CG32767 (uncharacterized protein)
- CG32767-RB
- CG32982 (uncharacterized protein)
- CG34417 (uncharacterized protein)
- CG42327 (uncharacterized protein)
- CG8034 (uncharacterized protein)
- CG8079 (uncharacterized protein)
- CG8112 (uncharacterized protein)
- CG9281 (uncharacterized protein)
- CHMP2B (Charged multivesicular body protein 2b)
- ci (cubitus interruptus)
- ClpX (Caseinolytic protease chaperone subunit)
- cnn (centrosomin)
- Dpck (Dephospho-CoA kinase)
- Dys (Dystrophin)
- eEF1gamma (eukaryotic translation elongation factor 1 gamma)
- Fhos (Formin homology 2 domain containing)
- frc (fringe connection)
- GluProRS (Glutamyl-prolyl-tRNA synthetase)
- Hacd1 (3-hydroxyacyl-CoA dehydratase 1)
- HmgZ (HMG protein Z)
- l(3)07882 (lethal (3) 07882)
- Lon (Lon protease)
- mbl (muscleblind)
- mRpL41 (mitochondrial ribosomal protein L41)
- numb (numb)
- pdgy (pudgy)
- PIG-F (Phosphatidylinositol glycan anchor biosynthesis class F)
- pnt (pointed)
- DNApol-epsilon-RA
- DNApol-epsilon
- PolE1 (DNA polymerase epsilon subunit 1)
- Ptpmeg2 (Protein tyrosine phosphatase Meg2)
- PyK (Pyruvate kinase)
- RapGAP1 (Rap GTPase activating protein 1)
- RpS3A (Ribosomal protein S3A)
- Rtnl1 (Reticulon-like1)
- Rtnl1-RD
- Scsalpha2 (Succinyl-coenzyme A synthetase alpha subunit 2)
- SF1 (Splicing factor 1)
- SF1-RA
- sm (smooth)
- so (sine oculis)
- Stt3A (Catalytic subunit 3A of the oligosaccharyltransferase complex)
- svr (silver)
- Tcs5 (Threonyl-carbamoyl synthesis 5)
- Tollo (tollo)
- Traf4 (TNF-receptor-associated factor 4)
- Tsp42El (Tetraspanin 42El)
- ZnT63C (Zinc transporter 63C)

Transcription factor: Cg4707 (uncharacterized protein)
